Transcription factor: PURB (purine rich element binding protein B)
Species: Homo sapiens
Database: ChEA3, GTEx co-expression library
Content: the 300 genes whose expression follows the factor's most closely across GTEx samples

Co-expressed genes (300):
ZNF286B, ZNF337, RPAP2, WAC, CELF1, USP45, RBFOX2, NRXN3, NSD3, MTCL1, CNOT6, TAS2R4, ZNF549, ZNF702P, TOP2B, ANKRD13C, ZNF519, ZNF461, MTCL2, PUM2, NPTX1, BDP1, TIAM1, OIP5-AS1, GABRA6,
ASH1L, WSCD2, RUNX1T1, CADPS2, ZFP30, RBFOX3, ZNF510, PTCHD1, ZIC4, HECTD4, KMT2A, ETV1, ALS2, NEUROD1, NCR3LG1, GPALPP1, PAXIP1, STXBP5L, KRABD5, ZNF382, EN2, LINC00304, ZNF112, CNPY1, ARMC8,
NREP, ZNF286A, CAMK4, GACAT2, ZBTB41, CAMKK2, ANKS6, ZIC2, ICE1, SYT2, RELN, KIAA1614, ZIC5, ZIC1, PCDHGC4, FSTL5, WDR82, HNRNPUL2, SPIN3, CRTAM, FNBP1, ZBTB18, POLR3F, C2CD5, DIRAS2,
SCN2A, PGBD1, GLMN, AKAIN1, CLVS2, ZIC3, ZNF721, KCNC1, ADAM22, LINC01772, GNPDA2, SLC35F4, KCNK9, PAX6, CBLN1, PPFIA4, KCND2, BARHL2, GDNF-AS1, FAT2, MIR124-1HG, PKD1, GRM1, CHD7, MMP24,
ENO2, JMJD1C, CHN2, SRRM4, ZNF354C, FAM133B, ZNF566, LUC7L3, SRGAP2C, ZNF785, CBLN3, SKI, VSX1, SHF, MAB21L1, RIMS1, STARD4-AS1, TRIM3, GLCE, LINC02010, TRIM67, SLC24A5, CACNA1A, FZD7, KCNA1,
TFAP2E, SLC8A2, GABRD, RUFY2, ZNF551, ADAM20P1, RBAK, CCDC175, GRIK2, LRCH1, TMEM266, PRR35, L1CAM, MBD5, ZP2, DNAJC9, CA10, MICAL2, GRM4, PCDHA8, ZNF37A, LINC02693, TMEM178A, CLK4, UNCX,
ZBTB11, ZIK1, ZNF283, NEUROD2, ZFP37, XKR7, ZNF304, LATS1, ZNF134, FAXC, ZNF30, SYT4, SMG1, PLCB4, KCTD6, ZNF484, MCM3AP-AS1, GPR137C, DAB2IP, SH3GL2, TUBGCP4, ZNF521, PCDHAC2, ZNF547, TLX3,
DYNC1H1, CROCCP3, UPF3B, PCDHA5, VAX2, TRMT9B, ZNF493, ZNF418, API5, MYT1, MINDY2, PRDM2, BARHL1, GTF3C4, KDM4C, TMEM145, PRRC2B, CALN1, TAS2R14, TMEM120A, VN1R1, UBP1, PRRT2, LINC02054, ZNF776,
SRGAP2B, RC3H2, CKMT1B, RNF112, CCDC177, STRC, PAK5, SLC6A7, GPATCH8, CDH22, ANK3, EFR3A, FBXO11, C14orf132, MTBP, FGF3, SKOR1, ZNF614, PDE6C, ZNF420, PTPRR, SRRM3, PHEX-AS1, MDGA1, TMC2,
AJM1, SNAP25, CEP295, KCNAB3, ANKRD12, ZNF248, MOSMO, ZNF221, NBEA, PCLO, TENM1, MAP3K12, ZNF655, AMER3, OR1F1, TRIM9, NCOA6, PLEKHA8, PRPF39, TMEM151B, LINC02210, RIT2, PKIB, CACNG2, LSM11,
RGS17, CADM3, ZNF175, STXBP1, MAPK8, OTX2, SETD5, ZNF14, ADAM11, MEGF11, GABRB2, PSD3, KIAA0087, C20orf204, ABLIM1, CACNB4, RASGEF1C, CASP8AP2, DISP2, ZNF528, ZNF157, ZNF347, RAPGEF6, TLE2, SPOCK1,
ZNHIT1, CNKSR2, PWWP2A, GALNT9, TSPAN5, OBI1, ZNF732, FOXD4, CPLX4, BPTF, GRIN2C, ZNF37BP, UBASH3B, FGF17, ZNF605, NRXN2, CERS5, SHISA8, SMG1P7, HACE1, ATRX, RBFADN, TAF10, GPR83, CDH18
